Organism: Homo sapiens
Source: Enrichr library DisGeNET
Set type: genes associated with a disease
Resource: https://www.disgenet.org

Genes (9):
- EDN1 (endothelin 1)
- EPHA2 (EPH receptor A2)
- FGF7 (fibroblast growth factor 7)
- HLA-G (major histocompatibility complex, class I, G)
- MC1R (melanocortin 1 receptor)
- MEN1 (menin 1)
- PRKAR1A (protein kinase cAMP-dependent type I regulatory subunit alpha)
- STAT3 (signal transducer and activator of transcription 3)
- WNT1 (Wnt family member 1)

Gene set: Lentigo
